Disease: congenital disorder of glycosylation type IIg
Species: Danio rerio
Database: Alliance of Genome Resources disease annotations
Description: A congenital disorder of glycosylation type II that has material basis in a mutation of the COG1 gene on chromosome 17q25.1.
Identifier: DOID:0070259
Synonyms: carbohydrate deficient glycoprotein syndrome type IIg; CDG2G; CDGII/COG1 cerebrocostomandibular-like syndrome; CDG IIG; CDGIIG; COG1 CONGENITAL DISORDER OF GLYCOSYLATION
Parent terms: is a congenital disorder of glycosylation type II; is a autosomal recessive disease
Evidence codes: IEA electronic annotation

Associated genes (1):
- cog1 (component of oligomeric golgi complex 1): implicated via orthology, IEA based on COG1 (Hsa)
